Gene list: ubiquitin-protein transferase activity (GO:0004842)
Species: Caenorhabditis elegans
Database: WormEnrichr library GO Molecular Function GeneRIF Predicted zscore
Set type: genes predicted for the term from their co-expression with genes already linked to it

Genes (200):
aakg-1, aex-3, akap-1, ama-1, arid-1, atg-9, attf-3, B0511.12, bltp-2, bris-1, bug-1, C01F1.6, C10G11.6, cbp-1, cept-2, chc-1, che-3, cip-2A, cla-1, clr-1, cmtr-1, cnk-1, cyld-1, daf-1, daf-2,
daf-8, dagl-2, ddr-1, dhhc-8, dip-2, dkf-2, dock-11, eel-1, egl-10, egl-27, egl-4, epg-5, F07C6.4, F26F12.3, F28C1.3, F39C12.1, F41H10.3, F56C9.10, fhip-1, fmi-1, fmil-1, fnip-2, frm-1, frm-7, fzr-1,
gap-3, gck-4, gei-8, gex-3, gld-2, gld-4, hda-4, hecd-1, hex-3, hipr-1, hmp-2, hmr-1, hpo-11, hrpu-1, hum-1, itsn-1, jac-1, K10C3.4, kin-4, larp-1, lat-1, let-526, let-711, let-765, lin-13,
lin-23, lin-36, lin-41, lin-59, lrp-2, lst-6, M01B12.4, M02E1.1, M03C11.3, M106.2, maco-1, magi-1, mask-1, max-1, max-2, mel-11, mel-28, mig-38, mpz-1, mrck-1, mrp-6, mtm-10, mtm-3, nhl-2, nlr-1,
npp-7, nte-1, pac-1, pad-1, par-1, par-3, par-4, pcf-11, pde-2, pdzd-8, phkb-1, pifk-1A, pipp-4P, pis-1, pkc-1, plc-1, pld-1, plx-1, plx-2, pqn-20, pqn-41, pqn-87, ptc-1, ptp-3, pxf-1,
R06F6.8, rabx-5, rbc-1, rbc-2, ret-1, rga-4, rhgf-3, rike-1, rin-1, rle-1, rskn-1, sam-10, sax-2, sax-7, scpr-1, sec-16A.1, sel-2, set-16, skn-1, slmp-1, sma-9, snf-6, snrp-200, snx-13, spc-1,
ssl-1, T04C9.1, T24B8.7, T28B11.1, tat-5, tbc-14, tbc-9, tcer-1, ten-1, tftc-1, tol-1, trpp-9, tsct-2, ttc-7, tub-2, ubxn-3, unc-116, unc-16, unc-2, unc-26, unc-33, unc-40, unc-44, unc-70, unc-71,
unc-73, unc-79, vab-1, vab-10, vps-13D, vps-15, vps-50, wdfy-3, wnk-1, wwp-1, Y32H12A.8, Y39G10AR.11, Y41D4B.4, Y50D7A.8, Y54G2A.26, Y55B1AR.2, Y56A3A.16, Y59A8B.21, Y71F9B.6, Y71G10AR.4, Y71G12B.13, Y75B8A.13, zfp-1, ZK688.5, zoo-1
